Organism: Gallus gallus
Source: Gene Ontology annotations
Aspect: molecular function
Evidence codes: IEA electronic annotation

Genes annotated directly (1):
- UHRF1 (ubiquitin like with PHD and ring finger domains 1): enables, IEA

GO term: histone H3K18 ubiquitin ligase activity
Catalysis of the transfer of a ubiquitin molecule to histone 3 at the lysine-18 residue.
Identifier: GO:0140248
Parent terms: is a histone H3 ubiquitin ligase activity
